Set: PMC10486522__F2
Species: Homo sapiens
Database: Harmonizome dataset PFOCR Pathway Figure Associations 2024
Description: Adiponectin and a schematic representation of adiponectin-induced signaling pathways (Pathway Figure Optical Character Recognition, )
Study: PMC10486522
Link: https://pfocr.wikipathways.org/figures/PMC10486522__F2.html
Set type: pathway
Association: protein-pathway associations extracted from figures in published literature
Measurement: association by literature curation

Genes (8):
- IRS1 (insulin receptor substrate 1)
- STAT3 (signal transducer and activator of transcription 3)
- IRS2 (insulin receptor substrate 2)
- APPL1 (adaptor protein, phosphotyrosine interacting with PH domain and leucine zipper 1)
- MTOR (mechanistic target of rapamycin kinase)
- SIRT1 (sirtuin 1)
- SOCS3 (suppressor of cytokine signaling 3)
- APPL2 (adaptor protein, phosphotyrosine interacting with PH domain and leucine zipper 2)
